GOMF_OXIDOREDUCTASE_ACTIVITY_ACTING_ON_OTHER_NITROGENOUS_COMPOUNDS_AS_DONORS
Homo sapiens, MSigDB 2026.2.Hs, GO molecular function

oxidoreductase activity, acting on other nitrogenous compounds as donors

Exact source: GO:0016661

Members (17):
NQO2, ENSG00000274276, SUOX, GMPR, NGB, GPHN, CBS, MB, GMPR2, ALDH2, CYB5R3, MTARC2, CYB5B, CYGB, AOX1, ALDH1B1, MTARC1
